Organism: Sus scrofa
Source: Gene Ontology annotations
Aspect: cellular component
Evidence codes: IEA electronic annotation

Genes annotated directly (1):
- ARHGAP19 (Rho GTPase activating protein 19): located in, IEA

GO term: equatorial cell cortex
The region of the cell cortex in a mitotically dividing cell that flanks the central spindle and corresponds to the site of actomyosin ring formation that results in cleavage furrow formation and ingression.
Identifier: GO:1990753
Parent terms: is a cell cortex region; part of cell division site
